Organism: Arabidopsis thaliana
Source: Gene Ontology annotations
Aspect: molecular function
Evidence codes: IDA direct assay; IEA electronic annotation

Genes annotated directly (1):
- ChiC (Glycosyl hydrolase family protein with chitinase insertion domain-containing protein): enables, IDA PMID:21390509; IEA

GO term: exochitinase activity
Catalysis of the hydrolysis of terminal 1,4-beta-linkages of N-acetyl-D-glucosamine (GlcNAc) polymers of chitin and chitodextrins. Typically, exochitinases progressively cleave off two subunits from the reducing or non-reducing ends of the chitin chain.
Identifier: GO:0035885
Parent terms: is a chitinase activity
